microRNA set: AUGCACC
Species: Rattus norvegicus
Database: miEAA, miRBase Seed family mature

microRNAs (2):
rno-miR-500-3p, rno-miR-501-3p
